# CGUUUGA

Organism: Homo sapiens
Source: miEAA, miRBase Seed family mature

microRNAs (1):
- hsa-miR-5707
